MPS IX - Natowicz syndrome
Homo sapiens, Harmonizome dataset Reactome Pathways 2014

Set type: pathway

Genes (121):
- ABCC5 (ATP binding cassette subfamily C member 5)
- ACAN (aggrecan)
- AGRN (agrin)
- ARSB (arylsulfatase B)
- B3GALT6 (beta-1,3-galactosyltransferase 6)
- B3GAT1 (beta-1,3-glucuronyltransferase 1)
- B3GAT2 (beta-1,3-glucuronyltransferase 2)
- B3GAT3 (beta-1,3-glucuronyltransferase 3)
- B3GNT1
- B3GNT2 (UDP-GlcNAc:betaGal beta-1,3-N-acetylglucosaminyltransferase 2)
- B3GNT3 (UDP-GlcNAc:betaGal beta-1,3-N-acetylglucosaminyltransferase 3)
- B3GNT4 (UDP-GlcNAc:betaGal beta-1,3-N-acetylglucosaminyltransferase 4)
- B3GNT7 (UDP-GlcNAc:betaGal beta-1,3-N-acetylglucosaminyltransferase 7)
- B4GALT1 (beta-1,4-galactosyltransferase 1)
- B4GALT2 (beta-1,4-galactosyltransferase 2)
- B4GALT3 (beta-1,4-galactosyltransferase 3)
- B4GALT4 (beta-1,4-galactosyltransferase 4)
- B4GALT5 (beta-1,4-galactosyltransferase 5)
- B4GALT6 (beta-1,4-galactosyltransferase 6)
- B4GALT7 (beta-1,4-galactosyltransferase 7)
- BCAN (brevican)
- BGN (biglycan)
- CD44 (CD44 molecule (IN blood group))
- CHP1 (calcineurin like EF-hand protein 1)
- CHPF (chondroitin polymerizing factor)
- CHPF2 (chondroitin polymerizing factor 2)
- CHST1 (carbohydrate sulfotransferase 1)
- CHST11 (carbohydrate sulfotransferase 11)
- CHST12 (carbohydrate sulfotransferase 12)
- CHST13 (carbohydrate sulfotransferase 13)
- CHST14 (carbohydrate sulfotransferase 14)
- CHST15 (carbohydrate sulfotransferase 15)
- CHST2 (carbohydrate sulfotransferase 2)
- CHST3 (carbohydrate sulfotransferase 3)
- CHST5 (carbohydrate sulfotransferase 5)
- CHST6 (carbohydrate sulfotransferase 6)
- CHST7 (carbohydrate sulfotransferase 7)
- CHST9 (carbohydrate sulfotransferase 9)
- CHSY1 (chondroitin sulfate synthase 1)
- CHSY3 (chondroitin sulfate synthase 3)
- CSGALNACT1 (chondroitin sulfate N-acetylgalactosaminyltransferase 1)
- CSGALNACT2 (chondroitin sulfate N-acetylgalactosaminyltransferase 2)
- CSPG4 (chondroitin sulfate proteoglycan 4)
- CSPG5 (chondroitin sulfate proteoglycan 5)
- DCN (decorin)
- DSE (dermatan sulfate epimerase)
- DSEL (dermatan sulfate epimerase like)
- EXT1 (exostosin glycosyltransferase 1)
- EXT2 (exostosin glycosyltransferase 2)
- FMOD (fibromodulin)
- GLB1 (galactosidase beta 1)
- GLB1L (galactosidase beta 1 like)
- GLCE (glucuronic acid epimerase)
- GNS (glucosamine (N-acetyl)-6-sulfatase)
- GPC1 (glypican 1)
- GPC2 (glypican 2)
- GPC3 (glypican 3)
- GPC4 (glypican 4)
- GPC5 (glypican 5)
- GPC6 (glypican 6)
- GUSB (glucuronidase beta)
- GXYLT1 (glucoside xylosyltransferase 1)
- GXYLT2 (glucoside xylosyltransferase 2)
- HAS1 (hyaluronan synthase 1)
- HAS2 (hyaluronan synthase 2)
- HAS3 (hyaluronan synthase 3)
- HEXA (hexosaminidase subunit alpha)
- HEXB (hexosaminidase subunit beta)
- HMMR (hyaluronan mediated motility receptor)
- HPSE (heparanase)
- HPSE2 (heparanase 2 (inactive))
- HS2ST1 (heparan sulfate 2-O-sulfotransferase 1)
- HS3ST1 (heparan sulfate-glucosamine 3-sulfotransferase 1)
- HS3ST2 (heparan sulfate-glucosamine 3-sulfotransferase 2)
- HS3ST3A1 (heparan sulfate-glucosamine 3-sulfotransferase 3A1)
- HS3ST3B1 (heparan sulfate-glucosamine 3-sulfotransferase 3B1)
- HS3ST4 (heparan sulfate-glucosamine 3-sulfotransferase 4)
- HS3ST5 (heparan sulfate-glucosamine 3-sulfotransferase 5)
- HS3ST6 (heparan sulfate-glucosamine 3-sulfotransferase 6)
- HS6ST1 (heparan sulfate 6-O-sulfotransferase 1)
- HS6ST2 (heparan sulfate 6-O-sulfotransferase 2)
- HS6ST3 (heparan sulfate 6-O-sulfotransferase 3)
- HSPG2 (heparan sulfate proteoglycan 2)
- HYAL1 (hyaluronidase 1)
- HYAL2 (hyaluronidase 2)
- HYAL3 (hyaluronidase 3)
- IDS (iduronate 2-sulfatase)
- IDUA (alpha-L-iduronidase)
- KERA (keratocan)
- LUM (lumican)
- LYVE1 (lymphatic vessel endothelial hyaluronan receptor 1)
- NAGLU (N-acetyl-alpha-glucosaminidase)
- NCAN (neurocan)
- NDST1 (N-deacetylase and N-sulfotransferase 1)
- NDST2 (N-deacetylase and N-sulfotransferase 2)
- NDST3 (N-deacetylase and N-sulfotransferase 3)
- NDST4 (N-deacetylase and N-sulfotransferase 4)
- OGN (osteoglycin)
- OMD (osteomodulin)
- PAPSS1 (3'-phosphoadenosine 5'-phosphosulfate synthase 1)
- PAPSS2 (3'-phosphoadenosine 5'-phosphosulfate synthase 2)
- PRELP (proline and arginine rich end leucine rich repeat protein)
- SDC1 (syndecan 1)
- SDC2 (syndecan 2)
- SDC3 (syndecan 3)
- SDC4 (syndecan 4)
- SGSH (N-sulfoglucosamine sulfohydrolase)
- SLC26A1 (solute carrier family 26 member 1)
- SLC26A2 (solute carrier family 26 member 2)
- SLC35B2 (solute carrier family 35 member B2)
- SLC35B3 (solute carrier family 35 member B3)
- SLC35D2 (solute carrier family 35 member D2)
- SLC9A1 (solute carrier family 9 member A1)
- ST3GAL1 (ST3 beta-galactoside alpha-2,3-sialyltransferase 1)
- ST3GAL2 (ST3 beta-galactoside alpha-2,3-sialyltransferase 2)
- ST3GAL3 (ST3 beta-galactoside alpha-2,3-sialyltransferase 3)
- ST3GAL4 (ST3 beta-galactoside alpha-2,3-sialyltransferase 4)
- ST3GAL6 (ST3 beta-galactoside alpha-2,3-sialyltransferase 6)
- STAB2 (stabilin 2)
- UST (uronyl 2-sulfotransferase)
- VCAN (versican)
